IgG4-related disease
Homo sapiens, Rat Genome Database disease ontology annotations

An autoimmune disease that is characterized by tumefactive lesions, a dense lymphoplasmacytic infiltrate rich in IgG4-positive plasma cells, storiform fibrosis, obliterative phlebitis, autoimmune pancreatitis, and sometimes elevated serum IgG4 levels affecting various organs.

Identifier: DOID:0080356
Parent terms: is a autoimmune disease
Evidence codes: IEP expression pattern; ISS sequence or structural similarity

Genes annotated directly (2):
- IL32 (interleukin 32): treatment, IEP PMID:26375328
- LAT (linker for activation of T cells): ISS from MouseDO
